Organism: Homo sapiens
Source: Enrichr library DepMap CRISPR GeneDependency CellLines 2023
Set type: genes whose CRISPR knockout reduces the fitness of a cancer cell line
Resource: https://depmap.org/

Genes (417):
AARS2, ACD, ACSL3, ADAT2, ADAT3, ADSS2, AGAP9, AIFM1, AK2, AKT1, ALAD, ALAS1, ALX3, AMBRA1, AP2A1, ARID1A, ASCC3, ATAD5, ATIC, ATP1B3, ATP2C1, ATP6V0A2, ATXN10, AURKAIP1, B3GNT4,
BCL11B, BCS1L, C1QTNF1, C9orf78, CACNB3, CAD, CAND1, CARS2, CBFB, CCDC106, CCDC144A, CCDC22, CCDC93, CCNB1IP1, CCNC, CCND3, CD2BP2, CDCA3, CDIN1, CDK6, CDS2, CEND1, CENPP, CEP55, CEP85,
CHD8, CHTF8, CMIP, CNN2, CNOT2, COA3, COA5, COA6, COA7, COASY, COG4, COMMD3, COQ2, COQ5, COX10, COX11, COX14, COX4I1, COX5B, COX6B1, COX6C, COXFA4, CPOX, CSK, CTC1,
CTDNEP1, CTRB2, CWC25, CYB561A3, CYC1, DARS2, DCPS, DCTN1, DDX19A, DDX28, DDX39A, DHODH, DICER1, DLD, DLST, DNAJB6, DNAJC19, DNLZ, DOLK, DOLPP1, DOT1L, DPH1, DPH2, DPH5, DPH6,
DPY30, DROSHA, EARS2, EEFSEC, EHMT2, EP300, EPC2, ERAL1, EXOC7, FAAP100, FAAP24, FAM161B, FAM167A, FARS2, FASTKD5, FDX1, FEM1A, FH, FIS1, FPGS, G6PD, GADD45GIP1, GALE, GALP, GART,
GATA3, GATB, GCLC, GCSH, GET1, GET4, GFM1, GFM2, GGTLC1, GJA3, GLRX5, GOLGA8R, GPATCH1, GPI, GUCA2A, H2BC3, H3-4, H3C11, HARS2, HCN2, HEMK2, HIGD2A, HMBS, HMGCL, HMGN1,
HNRNPA1, HNRNPA1L2, HNRNPA3, HSD17B10, IDH3A, IFITM2, IGLON5, IMPDH1, IMPDH2, INTS14, INTS15, IPPK, KCNJ9, KCNK5, KCTD5, KCTD9, KDM8, KGD4, KIF14, KMT2D, KPNA2, KRTAP10-9, KRTAP17-1, KRTAP19-3, KRTAP5-3,
LAGE3, LARS2, LCE1B, LCN10, LDB1, LDLR, LENG1, LENG8, LIAS, LIG1, LIPT1, LSM12, MANF, MAPK6, MAPKAP1, MAPKAPK5, MBNL1, MBTPS2, MEAF6, MED10, MED24, MED7, MEN1, METTL1, MGAT1,
MIB1, MIOS, MMGT1, MPP3, MRE11, MRPL11, MRPL12, MRPL15, MRPL16, MRPL18, MRPL2, MRPL20, MRPL22, MRPL23, MRPL3, MRPL47, MRPL48, MRPL50, MRPL51, MRPL52, MRPL54, MRPS15, MRPS17, MRPS2, MRPS25,
MRPS27, MRPS33, MRPS6, MRPS7, MSI2, MTHFD1, MYB, MYO15A, MYT1L, NACA2, NAMPT, NARS2, NCSTN, NDE1, NDUFA13, NFE2L3, NGRN, NMNAT1, NOS1AP, NOTCH1, NRAS, NRDC, NSMCE1, NSUN4, OR10A4,
OR10C1, OR8A1, ORC3, PAN2, PARS2, PAXIP1, PCSK7, PDSS1, PET100, PFAS, PGLS, PGM3, PHF12, PI4KB, PIK3CD, PLAGL2, PMM2, PMVK, PNISR, PNKP, POLG, POLR1G, POM121, POT1, POTEF,
PPA2, PPCDC, PPCS, PPP1R13L, PPP6C, PPY, PRAMEF18, PRB2, PRCC, PRKAR1A, PRORP, PRR22, PRRC2A, PSEN1, PSENEN, PSME1, PSTK, PTBP1, PTCD1, PTP4A2, PTTG1, QRSL1, RAB7A, RABL2A, RAD50,
RADIL, RARS2, RBM33, RBP3, RBPJ, RBSN, RCC1L, RFC1, RFFL, RFK, RGPD4, RHOA, RHOH, RICTOR, RIPK3, RNASEH2A, RNASEH2C, RNF123, RNF40, RPIA, RPUSD4, RSPH9, RUNX1, SDHA, SDHAF2,
SDHB, SEPHS2, SEPSECS, SFTA2, SINHCAF, SLC16A1, SLC16A5, SLC20A1, SLC25A19, SLC25A26, SLC25A38, SLC25A5, SLC2A1, SLC35A2, SLC38A2, SLC3A2, SLC4A7, SLC7A5, SLX4, SLX9, SMARCA4, SMARCC1, SMARCD1, SMS, SOCS5,
SRRD, SSBP1, STN1, SUCLA2, SUCLG1, SUZ12, TAF13, TAF1D, TBC1D16, TCF3, TCF7, TEFM, TEKT4, TEN1, TFB1M, THOC6, THRAP3, TKT, TMEM161B, TMEM41B, TMX2, TNNT2, TPRKB, TRIM28, TRIR,
TRMT10C, TRMT6, TRMT61A, TRUB2, TSEN34, TSPYL5, TTC7A, TUBB4A, TUFM, TWNK, TXNRD1, UBE2T, UCN, UCN2, UFC1, UGP2, UMPS, UNC45A, UNC50, UQCR10, UQCRB, USP17L10, UTP14A, VMA21, VPS16,
VPS29, VPS35L, VPS45, VPS52, VPS54, VTI1B, WAPL, WARS2, WASHC3, WASHC5, WDR4, WDR59, XRCC2, YTHDF2, ZAP70, ZNF217, ZNHIT1

Gene list: PF-382
